Organism: Xenopus laevis
Source: Gene Ontology annotations
Aspect: biological process
Evidence codes: IEA electronic annotation

Genes annotated directly (1):
- mad1l1.L (mitotic arrest deficient 1 like 1 L homeolog): acts upstream of or within, IEA

Further genes annotated to more specific terms (59):
abraxas1.S, anapc15.L, anapc4.L, atm.L, aurkb.L, aurkb.S, babam1.L, babam2.L, brcc3.L, bub1.L, bub1b.L, ccnd1.L, cdc25c.S, cdc7.L, cenpe.L, chek1.S, chfr.L, chmp4c.L, clspn.S, cul3.L, cul3.S, donson.L, dtl.L, dtl.S, dusp1.L,
dusp1.S, fbxo31.L, fbxo31.S, fbxo5.L, fbxo5.S, htr1a.L, kntc1.L, mad2l1.L, mad2l1.S, nabp2.L, nabp2.S, nbn.L, ndc80.S, nsmce2.L, pkmyt1.S, plk1.S, prkdc.L, prmt2.L, prmt5.S, spdl1.L, spdl1.S, taok1.L, taok1.S, taok2.L, taok3.L,
ticrr.L, ticrr.S, tpr.S, wee2.L, zfp36l2.L, zfp36l2.S, znf207.S, zw10.L, zwilch.S

GO term: regulation of mitotic cell cycle phase transition
Any process that modulates the frequency, rate or extent of mitotic cell cycle phase transition.
Identifier: GO:1901990
Synonyms: mitotic cell cycle control
Parent terms: is a regulation of mitotic cell cycle; is a regulation of cell cycle phase transition
Regulates: regulates mitotic cell cycle phase transition
Child terms with annotated genes: regulation of G2/M transition of mitotic cell cycle (28); regulation of mitotic metaphase/anaphase transition (23); negative regulation of mitotic cell cycle phase transition (48); positive regulation of mitotic cell cycle phase transition (7); regulation of G1/S transition of mitotic cell cycle (7)
